Organism: Homo sapiens
Source: miEAA, miRPathDB GO Biological process mature

microRNAs (2):
hsa-miR-199b-5p hsa-miR-9-5p

microRNA set: comma-shaped body morphogenesis
